# filiform papillae

Organism: Mus musculus
Source: Alliance of Genome Resources curated wild-type expression
Aspect: anatomical structure

Genes expressed here (22):
- Krt36 (keratin 36): (TS24, RNA in situ) PMID:15454262; (TS26, RNA in situ) PMID:15454262
- Krt1 (keratin 1): (TS26, RNA in situ) PMID:15454262; (TS24, RNA in situ) PMID:15454262; 1 more
- Bcl11b (B cell leukemia/lymphoma 11B): (TS24, immunohistochemistry) PMID:27287879; (TS28, immunohistochemistry) PMID:27287879; 1 more
- Megf9 (multiple EGF-like-domains 9): (TS27, immunohistochemistry) PMID:16981854
- Ndrg2 (N-myc downstream regulated gene 2): (TS28, immunohistochemistry) PMID:16520977
- Trp63 (transformation related protein 63): (TS28, immunohistochemistry) PMID:19038788
- Sox2 (SRY (sex determining region Y)-box 2): (TS28, immunohistochemistry) PMID:19038788
- Krt6a (keratin 6A): (TS27, immunohistochemistry) PMID:27287879
- Foxn1 (forkhead box N1): (TS27, RNA in situ) PMID:10559501; (TS23, RNA in situ) PMID:10559501; 1 more
- Krt10 (keratin 10): (TS24, RNA in situ) PMID:15454262; (TS26, RNA in situ) PMID:15454262
- Krt14 (keratin 14): (TS27, immunohistochemistry) PMID:27287879; (TS28, immunohistochemistry) PMID:27287879
- Krtap9-3 (keratin associated protein 9-3): (TS24, RNA in situ) PMID:15454262; (TS26, RNA in situ) PMID:15454262
- Krt84 (keratin 84): (TS27, RNA in situ) PMID:27287879; (TS26, RNA in situ) PMID:15454262; 1 more
- Lgals7 (lectin, galactose binding, soluble 7): (TS24, RNA in situ) PMID:10410902
- Krt35 (keratin 35): (TS26, RNA in situ) PMID:15454262; (TS24, RNA in situ) PMID:15454262; 1 more
- Tchh (trichohyalin): (TS26, immunohistochemistry) PMID:17015430; (TS27, immunohistochemistry) PMID:27287879; 1 more
- Krt2 (keratin 2): (TS24, RNA in situ) PMID:15454262; (TS26, RNA in situ) PMID:15454262
- Pax9 (paired box 9): (TS27, RNA in situ) PMID:27287879; (TS24, immunohistochemistry) PMID:15454262; 1 more
- Hoxc13 (homeobox C13): (TS27, RNA in situ) PMID:27287879; (TS26, RNA in situ) PMID:15454262; 1 more
- Krt33b (keratin 33B): (TS24, RNA in situ) PMID:10559501; (TS27, RNA in situ) PMID:10559501; 1 more
- Krtap13 (keratin associated protein 13): (TS28, RNA in situ) PMID:9665399
- Uchl1 (ubiquitin carboxy-terminal hydrolase L1): (TS26, immunohistochemistry) PMID:10212310

Identifier: EMAPA:18873
Parent terms: is a tongue papillae; part of tongue epithelium
